Organism: Homo sapiens
Source: DisGeNET, all sources
Class: Disease or Syndrome

Score 0.3 or more (1):
POMC

Score 0.1 to 0.3 (1):
RBM10

Score below 0.1, mostly text-mined (6):
ADCY5, NKX2-1, TRIP13, PCDH12, ATAD3A, ARX

Disease: Athetoid cerebral palsy
UMLS: C0270742
